microRNA set: positive regulation of transcription by RNA polymerase I (GO:0045943)
Species: Homo sapiens
Database: miEAA, GO Annotations indirect mature

microRNAs (544):
hsa-let-7a-2-3p hsa-let-7a-3p hsa-let-7a-5p hsa-let-7b-3p hsa-let-7b-5p hsa-let-7c-3p hsa-let-7c-5p hsa-let-7e-5p hsa-let-7f-1-3p hsa-let-7f-5p hsa-let-7g-3p hsa-miR-1-3p hsa-miR-100-5p hsa-miR-101-3p hsa-miR-103a-3p hsa-miR-106a-5p hsa-miR-107 hsa-miR-10a-5p hsa-miR-1180-3p hsa-miR-1183 hsa-miR-1197 hsa-miR-1207-5p hsa-miR-122-5p hsa-miR-1225-5p hsa-miR-1228-5p
hsa-miR-1229-3p hsa-miR-1233-5p hsa-miR-124-3p hsa-miR-1245b-3p hsa-miR-1245b-5p hsa-miR-1247-3p hsa-miR-1249-5p hsa-miR-1251-3p hsa-miR-1252-3p hsa-miR-125a-5p hsa-miR-125b-5p hsa-miR-126-5p hsa-miR-1260b hsa-miR-1262 hsa-miR-127-5p hsa-miR-1272 hsa-miR-1273h-5p hsa-miR-1275 hsa-miR-1277-5p hsa-miR-128-1-5p hsa-miR-128-2-5p hsa-miR-1281 hsa-miR-1283 hsa-miR-1284 hsa-miR-1288-5p
hsa-miR-1293 hsa-miR-1296-3p hsa-miR-1296-5p hsa-miR-1304-3p hsa-miR-1307-3p hsa-miR-130b-3p hsa-miR-130b-5p hsa-miR-133a-3p hsa-miR-133a-5p hsa-miR-134-5p hsa-miR-1343-5p hsa-miR-138-1-3p hsa-miR-138-5p hsa-miR-140-3p hsa-miR-142-5p hsa-miR-144-3p hsa-miR-145-5p hsa-miR-146a-3p hsa-miR-146a-5p hsa-miR-146b-5p hsa-miR-148a-5p hsa-miR-149-3p hsa-miR-150-3p hsa-miR-151a-5p hsa-miR-155-3p
hsa-miR-155-5p hsa-miR-15a-5p hsa-miR-15b-5p hsa-miR-16-5p hsa-miR-17-5p hsa-miR-181a-5p hsa-miR-181b-5p hsa-miR-181c-5p hsa-miR-181d-5p hsa-miR-1827 hsa-miR-183-5p hsa-miR-184 hsa-miR-186-5p hsa-miR-18a-3p hsa-miR-1909-3p hsa-miR-190a-3p hsa-miR-192-5p hsa-miR-193a-3p hsa-miR-193a-5p hsa-miR-193b-3p hsa-miR-194-3p hsa-miR-195-5p hsa-miR-196b-5p hsa-miR-199a-3p hsa-miR-199a-5p
hsa-miR-199b-3p hsa-miR-199b-5p hsa-miR-200a-3p hsa-miR-203a-3p hsa-miR-205-5p hsa-miR-20a-5p hsa-miR-21-5p hsa-miR-211-3p hsa-miR-2116-5p hsa-miR-214-3p hsa-miR-215-5p hsa-miR-216b-3p hsa-miR-216b-5p hsa-miR-218-5p hsa-miR-22-3p hsa-miR-22-5p hsa-miR-222-3p hsa-miR-222-5p hsa-miR-223-3p hsa-miR-224-3p hsa-miR-2276-3p hsa-miR-23b-3p hsa-miR-24-1-5p hsa-miR-24-2-5p hsa-miR-25-3p
hsa-miR-2681-5p hsa-miR-26a-5p hsa-miR-26b-5p hsa-miR-27a-3p hsa-miR-27b-3p hsa-miR-297 hsa-miR-298 hsa-miR-29a-5p hsa-miR-29c-3p hsa-miR-300 hsa-miR-301a-5p hsa-miR-301b-5p hsa-miR-302a-5p hsa-miR-302b-5p hsa-miR-302d-5p hsa-miR-3074-3p hsa-miR-30a-5p hsa-miR-30b-3p hsa-miR-30b-5p hsa-miR-30c-1-3p hsa-miR-30c-2-3p hsa-miR-30c-5p hsa-miR-3116 hsa-miR-3117-3p hsa-miR-3119
hsa-miR-3122 hsa-miR-3127-5p hsa-miR-3129-5p hsa-miR-3131 hsa-miR-3133 hsa-miR-3140-3p hsa-miR-3142 hsa-miR-3150a-3p hsa-miR-3160-3p hsa-miR-3175 hsa-miR-3179 hsa-miR-3180-5p hsa-miR-3185 hsa-miR-3186-5p hsa-miR-3199 hsa-miR-32-5p hsa-miR-3202 hsa-miR-323b-5p hsa-miR-325 hsa-miR-326 hsa-miR-328-3p hsa-miR-328-5p hsa-miR-329-3p hsa-miR-329-5p hsa-miR-330-5p
hsa-miR-331-3p hsa-miR-331-5p hsa-miR-335-5p hsa-miR-340-5p hsa-miR-342-3p hsa-miR-342-5p hsa-miR-345-3p hsa-miR-34a-5p hsa-miR-3529-5p hsa-miR-3617-3p hsa-miR-362-3p hsa-miR-3622b-5p hsa-miR-363-3p hsa-miR-363-5p hsa-miR-3646 hsa-miR-3657 hsa-miR-365a-5p hsa-miR-365b-5p hsa-miR-3663-5p hsa-miR-3667-3p hsa-miR-3667-5p hsa-miR-367-3p hsa-miR-3671 hsa-miR-3680-3p hsa-miR-3688-3p
hsa-miR-3689a-3p hsa-miR-3689b-3p hsa-miR-3689c hsa-miR-370-3p hsa-miR-374b-3p hsa-miR-374b-5p hsa-miR-374c-5p hsa-miR-375-3p hsa-miR-379-5p hsa-miR-381-3p hsa-miR-382-5p hsa-miR-383-3p hsa-miR-383-5p hsa-miR-3908 hsa-miR-3913-5p hsa-miR-3920 hsa-miR-3921 hsa-miR-3924 hsa-miR-3929 hsa-miR-3941 hsa-miR-423-3p hsa-miR-423-5p hsa-miR-424-5p hsa-miR-4268 hsa-miR-4270
hsa-miR-4273 hsa-miR-4277 hsa-miR-4283 hsa-miR-4284 hsa-miR-4297 hsa-miR-4299 hsa-miR-4310 hsa-miR-4314 hsa-miR-4315 hsa-miR-4319 hsa-miR-4326 hsa-miR-4427 hsa-miR-4436a hsa-miR-4441 hsa-miR-4448 hsa-miR-4464 hsa-miR-4468 hsa-miR-4475 hsa-miR-4476 hsa-miR-4477a hsa-miR-4478 hsa-miR-4481 hsa-miR-4483 hsa-miR-4485-5p hsa-miR-4487
hsa-miR-4502 hsa-miR-4506 hsa-miR-450a-1-3p hsa-miR-450b-5p hsa-miR-4511 hsa-miR-451b hsa-miR-4524a-5p hsa-miR-4524b-5p hsa-miR-4525 hsa-miR-4638-5p hsa-miR-4639-5p hsa-miR-4640-5p hsa-miR-4649-3p hsa-miR-4651 hsa-miR-4653-5p hsa-miR-466 hsa-miR-4662a-5p hsa-miR-4664-3p hsa-miR-4664-5p hsa-miR-4665-5p hsa-miR-4666a-3p hsa-miR-4667-5p hsa-miR-4668-5p hsa-miR-4672 hsa-miR-4676-5p
hsa-miR-4677-5p hsa-miR-4679 hsa-miR-4680-3p hsa-miR-4680-5p hsa-miR-4684-5p hsa-miR-4690-5p hsa-miR-4693-5p hsa-miR-4699-3p hsa-miR-4700-3p hsa-miR-4700-5p hsa-miR-4701-3p hsa-miR-4704-3p hsa-miR-4712-5p hsa-miR-4720-3p hsa-miR-4722-3p hsa-miR-4722-5p hsa-miR-4723-5p hsa-miR-4726-3p hsa-miR-4726-5p hsa-miR-4728-5p hsa-miR-4729 hsa-miR-4732-3p hsa-miR-4742-3p hsa-miR-4745-5p hsa-miR-4748
hsa-miR-4753-3p hsa-miR-4755-3p hsa-miR-4762-5p hsa-miR-4763-3p hsa-miR-4768-3p hsa-miR-4768-5p hsa-miR-4772-5p hsa-miR-4774-5p hsa-miR-4789-5p hsa-miR-4790-3p hsa-miR-4790-5p hsa-miR-4793-3p hsa-miR-4795-5p hsa-miR-4804-3p hsa-miR-483-3p hsa-miR-484 hsa-miR-486-3p hsa-miR-491-5p hsa-miR-492 hsa-miR-493-5p hsa-miR-495-5p hsa-miR-497-5p hsa-miR-498-5p hsa-miR-5000-3p hsa-miR-5007-3p
hsa-miR-500a-3p hsa-miR-5010-5p hsa-miR-5011-3p hsa-miR-5011-5p hsa-miR-504-5p hsa-miR-505-5p hsa-miR-507 hsa-miR-508-5p hsa-miR-5093 hsa-miR-5100 hsa-miR-514a-5p hsa-miR-5187-3p hsa-miR-5187-5p hsa-miR-5195-3p hsa-miR-519a-3p hsa-miR-519b-3p hsa-miR-519c-3p hsa-miR-520f-5p hsa-miR-522-3p hsa-miR-526b-5p hsa-miR-539-5p hsa-miR-541-3p hsa-miR-542-3p hsa-miR-542-5p hsa-miR-545-5p
hsa-miR-548a-3p hsa-miR-548ae-3p hsa-miR-548ah-3p hsa-miR-548aj-3p hsa-miR-548aj-5p hsa-miR-548am-3p hsa-miR-548ao-5p hsa-miR-548aq-3p hsa-miR-548ar-3p hsa-miR-548at-5p hsa-miR-548ax hsa-miR-548az-3p hsa-miR-548az-5p hsa-miR-548c-3p hsa-miR-548d-3p hsa-miR-548e-3p hsa-miR-548f-3p hsa-miR-548f-5p hsa-miR-548g-5p hsa-miR-548j-3p hsa-miR-548n hsa-miR-548t-5p hsa-miR-548x-3p hsa-miR-548x-5p hsa-miR-551b-5p
hsa-miR-552-3p hsa-miR-552-5p hsa-miR-557 hsa-miR-5579-5p hsa-miR-558 hsa-miR-5581-5p hsa-miR-5584-3p hsa-miR-559 hsa-miR-5590-3p hsa-miR-561-3p hsa-miR-567 hsa-miR-568 hsa-miR-5692a hsa-miR-5696 hsa-miR-5698 hsa-miR-575 hsa-miR-579-3p hsa-miR-580-5p hsa-miR-584-3p hsa-miR-587 hsa-miR-589-3p hsa-miR-592 hsa-miR-593-3p hsa-miR-603 hsa-miR-605-5p
hsa-miR-606 hsa-miR-607 hsa-miR-6072 hsa-miR-608 hsa-miR-6083 hsa-miR-611 hsa-miR-6124 hsa-miR-6131 hsa-miR-615-3p hsa-miR-6165 hsa-miR-624-3p hsa-miR-625-5p hsa-miR-627-3p hsa-miR-633 hsa-miR-634 hsa-miR-637 hsa-miR-646 hsa-miR-649 hsa-miR-6506-3p hsa-miR-6507-5p hsa-miR-6508-3p hsa-miR-6509-5p hsa-miR-6510-5p hsa-miR-6511a-5p hsa-miR-6512-3p
hsa-miR-6513-5p hsa-miR-654-5p hsa-miR-655-3p hsa-miR-656-3p hsa-miR-661 hsa-miR-664b-3p hsa-miR-665 hsa-miR-668-3p hsa-miR-670-3p hsa-miR-670-5p hsa-miR-6716-5p hsa-miR-6720-5p hsa-miR-6721-5p hsa-miR-6722-3p hsa-miR-6727-3p hsa-miR-6730-3p hsa-miR-6734-3p hsa-miR-6736-5p hsa-miR-6737-5p hsa-miR-6739-3p hsa-miR-6741-3p hsa-miR-6742-3p hsa-miR-6742-5p hsa-miR-6745 hsa-miR-6747-3p
hsa-miR-6747-5p hsa-miR-6748-5p hsa-miR-6754-5p hsa-miR-6756-5p hsa-miR-6757-3p hsa-miR-6757-5p hsa-miR-676-5p hsa-miR-6763-5p hsa-miR-6766-5p hsa-miR-6768-5p hsa-miR-6771-3p hsa-miR-6772-3p hsa-miR-6776-5p hsa-miR-6777-5p hsa-miR-6778-3p hsa-miR-6779-5p hsa-miR-6780a-5p hsa-miR-6783-5p hsa-miR-6785-5p hsa-miR-6788-5p hsa-miR-6793-3p hsa-miR-6795-5p hsa-miR-6797-5p hsa-miR-6798-5p hsa-miR-6799-5p
hsa-miR-6808-5p hsa-miR-6809-3p hsa-miR-6809-5p hsa-miR-6812-5p hsa-miR-6819-5p hsa-miR-6825-5p hsa-miR-6833-3p hsa-miR-6838-5p hsa-miR-6845-3p hsa-miR-6849-3p hsa-miR-6850-3p hsa-miR-6853-3p hsa-miR-6858-3p hsa-miR-6861-5p hsa-miR-6868-3p hsa-miR-6870-5p hsa-miR-6871-5p hsa-miR-6876-5p hsa-miR-6877-5p hsa-miR-6878-5p hsa-miR-6883-5p hsa-miR-6885-5p hsa-miR-6887-5p hsa-miR-6889-5p hsa-miR-6890-3p
hsa-miR-6891-3p hsa-miR-6892-5p hsa-miR-6893-3p hsa-miR-6893-5p hsa-miR-7106-5p hsa-miR-7109-5p hsa-miR-7111-5p hsa-miR-7112-5p hsa-miR-7153-5p hsa-miR-7155-5p hsa-miR-7156-5p hsa-miR-7157-5p hsa-miR-7160-5p hsa-miR-7161-3p hsa-miR-744-5p hsa-miR-760 hsa-miR-766-3p hsa-miR-767-5p hsa-miR-770-5p hsa-miR-7703 hsa-miR-7845-5p hsa-miR-7977 hsa-miR-802 hsa-miR-8052 hsa-miR-8064
hsa-miR-8070 hsa-miR-8076 hsa-miR-8089 hsa-miR-8485 hsa-miR-877-3p hsa-miR-887-5p hsa-miR-888-3p hsa-miR-92a-3p hsa-miR-92b-3p hsa-miR-936 hsa-miR-939-5p hsa-miR-940 hsa-miR-944 hsa-miR-95-5p hsa-miR-96-5p hsa-miR-98-3p hsa-miR-98-5p hsa-miR-99a-5p hsa-miR-99b-5p
